Organism: Homo sapiens
Source: KEA3, GTEx.coexp library
Content: genes co-expressed with the kinase across GTEx samples

Co-expressed genes (300):
ESRP1, TUT7, GJB5, SERPINA12, IRX4, KLC3, SLC46A2, SACK1H, FOXN1, RNF227, ELOVL1, CAPNS2, CBLC, TRIM29, NKPD1, TP53AIP1, HNRNPA1P33, ARHGEF19, COL17A1, PGAP2, SERPINB8, IL36RN, POU2F3, SERPINB5, GPR87,
HOPX, LIPK, SPTLC3, WFDC5, EPHB3, DSC1, N4BP1, SLC39A2, TFAP2C, MARK2, LINC01550, GSDMA, FKBPL, LINC02560, BPIFC, KLK7, TOP6BL, KLF5, IRF6, WNT4, SULT2B1, LY6G6C, ETV3, IDE, PLA2G2F,
CDHR1, LINC01805, ADGRF2P, IL37, LCE1B, VAV3, CCDC12, KLK11, SLC61A1, GGT6, ZDHHC5, LORICRIN, XCR1, GSDMC, CCDC137, ZBTB7B, LCE1A, BLMH, ALOX12B, ASCL2, STARD5, RDH12, GRHL2, NIPAL1, POF1B,
ACER1, TREX2, THEM5, ALDH3B2, WNT7B, CLEC2A, ACAD9, IL20RA, TLCD3A, NIPAL4, TET3, SACK1G, DEGS2, CALML5, LAMTOR4, EFNA3, MYCL, TMEM134, INAVA, C6orf132, RORA, SACK1B, GJB3, ZNF750, NOD2,
PKP3, SYTL1, RARG, GJB4, ABCA12, MAPK13, KPLCE, TMEM45A, UBAC2, LCE1C, ALOXE3, CRB3, LY6D, HOXC13-AS, SPPL3, PSAPL1, AADACL2, EFNA4, TINCR, SDR42E1, CASZ1, NCCRP1, PROM2, WFDC21P, IL18,
KRT80, CPA4, RPLP1, CHMP4C, SH2D3A, SDR9C7, KRT23, C19orf33, RHOV, AATBC, LGALS7, ANKRD35, STK24, KDF1, TP63, APRT, CAMSAP3, DSG1, CD207, LTB4R, SACK1C, LIPM, LYPD5, STAP2, IL36B,
CYP4F22, FLG, IL17RE, PGLYRP3, DLX5, LINC00640, SH3GL1, FAM110A, SGPL1, TGM5, SBSN, CD1A, TMPRSS13, ASPRV1, ADGRF4, C15orf62, PHLDB3, CTNNBIP1, SP6, GID8, TEN1, LCE2B, PARD6G, SPINT1, RDH13,
NECTIN4, ARF6, DSC3, TMEM79, NECTIN1, IQANK1, TCHP, TMEM86A, TMEM154, GATA3, LYPD3, KLK8, HR, JMJD7, ATP7A, SCEL, DGKA, CDSN, ANXA9, RAB40C, SDR16C5, EDDM13, DSP, OVOL1-AS1, PLEKHN1,
MROH6, SFN, C3orf52, PUSL1, LGALSL, ARHGEF5, LAD1, METRNL, PKP1, LYPD6B, SDC1, GPR157, PSMG3, TNFRSF18, SAPCD1, MPZL3, MGME1, TFAP2A, PPP1R13L, ARF5, CDCA4, SYT8, CERS3, CLDN1, PLA2G4F,
KRT10, EXPH5, COL7A1, REEP4, PNPLA1, UNC93A, KLHL18, KLK5, CDC42BPG, JUP, TMEM254, EVPL, DMKN, TPRG1, RCC2, GNA15, EIF6, KRTDAP, DLX3, TUFT1, CWH43, PLA2G3, IL36R, PERP, LINC00885,
CENPP, ADAT3, EPHX3, KRT1, LINC02247, MLIP-IT1, HS3ST6, OSBPL2, GRHL3, IFFO2, PTK6, SPTSSB, LTB4R2, AHNAK2, RASSF10, DEGS1, PGLYRP4, TBC1D10A, IL20RB, CARD14, PLA2G4E, SLC12A9-AS1, CCDC120, RAPGEFL1, KPRP,
RNF39, RAB38, IPPK, HES2, SERPINB7, ATP6V1C2, CLTB, PYM1, KCNK7, CASP14, IGFL3, KRT14, GAN, KLF3, BICD2, DAPL1, BNIPL, RAB25, INKA1, SLURP1, ADCK2, GLTP, GRHL1, XKRX, HDAC3

Kinase: RPS6KB2 (ribosomal protein S6 kinase B2)
